Organism: Homo sapiens
Source: Enrichr library Rummagene transcription factors
Set type: gene sets mined from supplementary tables of open-access papers
Resource: https://rummagene.com/

Genes (593):
ABCA1, ABCA3, ABCC1, ABCC3, ABHD16B, ABHD17C, ABTB2, ACSBG1, ADAP1, AFAP1L2, AFF3, AGAP2, AIF1L, AKAP1, ALDH1L1, AMZ1, ANKRD29, ANKRD39, ANKRD55, ANPEP, ANXA2, ANXA2P2, AP4E1, APBB2, ARHGAP10,
ARHGEF10L, ARID3B, ARID5A, ARMH4, ARSG, ARTN, ASAP2, ASAP3, ASB13, ASTN2, ATOH8, ATP2C2, ATP5MJ, ATP5PO, ATP6AP2, ATP8B2, ATXN1, ATXN7L1, ATXN7L3B, B3GNT5, B3GNT6, B4GALT1, BARX2, BCAM, BCAR1,
BCL6, BFSP2, BHLHE40, BIN1, BLVRA, BMPER, BMPR1A, BOLA1, BRINP2, BRINP3, BTD, CA2, CACNG1, CACNG4, CALCOCO1, CALML3, CAMK2G, CAP2, CAPN1, CAPN5, CASQ2, CASZ1, CBFA2T3, CBX4, CCDC12,
CCDC185, CCDC34, CCDC70, CCDC85C, CCL17, CCNJL, CCR1, CD101, CD180, CD55, CDC42BPB, CDC73, CDH1, CDH22, CDHR3, CEMIP2, CFAP300, CGN, CHCHD6, CIB1, CIPC, CISH, CITED4, CLCF1, CLDN4,
CLPB, CMIP, CNST, COL18A1, COL2A1, COPS8, CPEB3, CPNE4, CRABP2, CRIP2, CRYAA, CSRP1, CTNND1, CTSB, CXXC5, CYP1B1, CYP26B1, CYTH2, DAGLA, DAPL1, DCLK1, DDIT4, DEGS2, DGKZ, DISP3,
DLC1, DMPK, DMRT2, DNAJB12, DNAJB6, DNASE1L1, DOCK6, DOK7, DUSP5, DYRK1A, E4F1, EDN2, EEIG1, EHBP1, EHD4, ELAPOR1, ELF1, EMILIN3, ENC1, EPAS1, EPB41L1, EPHA3, EPHA6, ESRP1, ESYT2,
ETNK2, ETS2, EVX1, FADS1, FAM110A, FAM131C, FAM174B, FAM178B, FAM53B, FANK1, FASLG, FBLN2, FBP1, FBRSL1, FBXL16, FCN1, FCN2, FGF19, FGFR2, FLVCR2, FOSL2, FOXL1, FOXP4, FOXS1, FRK,
FSTL5, FUT1, FXYD4, GADD45G, GARIN2, GATA5, GBA1, GCK, GCLC, GDPD3, GIP, GLI3, GLIS2, GNA12, GNA14, GNAL, GNAT1, GNG13, GPER1, GPR132, GPR157, GPR22, GPSM1, GRHL2, GSE1,
GSG1, GSK3B, GSN, GSTA1, GSTA2, GSTA3, GSTA5, GTPBP4, GUSB, HACE1, HDAC11, HDLBP, HES1, HES5, HGD, HILPDA, HK1, HK2, HMG20A, HRH3, HS1BP3, HS6ST1, HSDL2, HSPB1, HSPG2,
ID2, IER2, IER3, IER5, IL17C, IL21R, IL38, INO80C, INPP5A, IRF2BPL, IRF4, ITGA6, ITGB2, JARID2, JPT2, KALRN, KAT2B, KAT6B, KAZN, KCNK9, KCNN4, KEAP1, KITLG, KLC1, KLF10,
KLF5, KLHL30, KLK6, KRT7, KRT78, KRT80, LCAT, LDHD, LDLRAD2, LDLRAD4, LETMD1, LFNG, LGALS2, LGALS3, LGALS9, LGALS9B, LGALS9C, LITAF, LMNA, LMNB1, LMOD2, LMX1A, LMX1B, LPIN1, LRATD2,
LRFN2, LRRC18, LRRC26, LRRC74A, LRRN1, LRSAM1, LTA4H, LTBP1, LTBP3, LURAP1L, MACF1, MACROD1, MAD1L1, MAF, MAFB, MAFK, MAL, MAP3K3, MAP3K8, MARCHF10, MARK2, MDFI, MED12L, MED13L, MESP2,
METAP1D, MICOS10, MID1, MID1IP1, MIDEAS, MIGA2, MLPH, MMP16, MOB3C, MOCS1, MOCS3, MRPS10, MRPS24, MSH6, MSI2, MTHFD2, MTMR12, MYBPC3, MYL12A, MYL12B, MYRF, N4BP3, NAALADL2, NAB1, NAT10,
NAV2, NBAS, NCCRP1, NCS1, NDRG1, NDUFB6, NECAB1, NFIA, NKAIN1, NKPD1, NRIP1, NRP2, NRSN1, NSG2, NT5DC3, NTAQ1, ODF1, OPA3, OPN1LW, OPN1MW, OPN1MW2, OPN1MW3, OPTC, OTOS, OVOL1,
OVOL2, OXR1, OXT, P2RY2, PADI3, PAK4, PALLD, PARP12, PARP4, PDE5A, PDE6B, PERP, PGLYRP3, PGPEP1L, PIEZO2, PIGC, PIK3R1, PIP4K2A, PITPNM1, PITX1, PKM, PKP1, PLCD3, PLEC, PLEKHA7,
PLPP1, PLXNA1, PLXNA4, PMM2, PNPLA7, POC1A, POLE2, PPARGC1B, PPCDC, PPM1J, PPP1R12B, PPP1R3D, PPP5C, PRDM1, PRKAG2, PRKCH, PRLR, PRSS23, PRSS55, PTDSS1, PTGIS, PTGR1, PTK6, PTMA, PTPRE,
PTPRJ, PXDC1, PXN, QKI, RAB26, RAB3B, RAB3GAP1, RALGDS, RANBP9, RAPGEF1, RARRES1, RARS2, RASEF, RASSF3, RBBP8NL, REEP3, REG4, RERG, RFTN1, RHOB, RHOBTB3, RHOD, RHOF, ROBO1, RPL37A,
RPL37AP8, RRAS, RTL6, RTL9, S100A16, S100A2, S100G, S1PR3, SACK1A, SARDH, SCNN1A, SCNN1G, SCUBE3, SDC1, SDC4, SDK1, SDK2, SELENON, SEMA3A, SEMA3B, SERP2, SETDB1, SHH, SHISA2, SHISA4,
SIAH2, SIK3, SIL1, SIPA1L3, SIX3, SKOR1, SLC19A2, SLC1A2, SLC25A10, SLC25A33, SLC25A45, SLC25A51, SLC25A52, SLC28A1, SLC38A1, SLC38A4, SLC45A3, SLC6A19, SLC7A5, SLC7A8, SLC9A2, SMAD3, SMARCD2, SMPD3, SNTB1,
SOD3, SORBS2, SOX1, SOX13, SOX5, SOX8, SOX9, SPATA7, SPATC1L, SPC24, SPIDR, SPNS2, SPRED2, SPRY4, SPTBN2, SSUH2, STK24, STKLD1, STON2, STPG2, STPG4, STRA6, SULT2B1, SUSD3, SYBU,
SYK, SYPL1, SYT12, SYT8, TBC1D1, TBX6, TBXAS1, TCEA2, TDRD5, TENT4A, TENT5C, TFAP2C, TFF1, TGFBR2, TGIF1, TGM2, THEM5, THSD4, TIMCC, TLCD5, TLE1, TM4SF19, TMEM184A, TMEM252, TMEM26,
TMEM9, TMSB4X, TNIK, TNP1, TNS1, TOB1, TOMM40, TP53INP1, TP53TG5, TP63, TP73, TPCN1, TPRG1, TPRN, TRAF3IP2, TRAPPC9, TRPC7, TRPV6, TSC22D2, TSC22D3, TSPAN1, TSPAN15, TSPAN2, TSPYL5, TUBA1A,
TXNDC11, UBALD2, UBE2E2, UBIAD1, UCK1, UFSP1, ULK1, UNC5A, UNKL, URAD, USP3, VASN, VASP, VAV2, VAV3, VEGFA, VPS13C, VPS26C, VWA1, VWF, VXN, WNK2, WNT4, WWC1, WWP1,
XRCC3, XTBD1, XXYLT1, ZAR1L, ZBTB38, ZBTB40, ZBTB7B, ZBTB7C, ZDHHC7, ZFAND2A, ZFAND3, ZFHX3, ZNF462, ZNF609, ZNF618, ZNF703, ZNRF1, ZSWIM6

Gene set: PMC4082627-12864 2014 6197 MOESM8 ESM.xlsx-ZNF217 ER-Nearest Ensembl ZNF217
Study: PMC4082627
